Set: Myelitis
Species: Homo sapiens
Database: Harmonizome dataset DISEASES Text-mining Gene-Disease Association Evidence Scores 2025
Set type: disease
Association: gene-disease associations from automated text-mining of biomedical literature
Measurement: association by text-mining

Genes (338):
MOG, MBP, IFNB1, DPYSL5, ACE2, LGI1, CTNNA1, CNTNAP2, IL6, AMPH, CD4, CRP, PNMA2, CD8A, BIN1, GFAP, TNF, NEFL, ALB, CD19, IFNG, GAD2, ACE, DPP10, IL1B,
TRIM21, DPP6, IFNA1, IL10, CXCL10, ICAM5, IL17A, APOH, ZIC4, HLA-DRB1, SOX1, CKB, CKMT2, IGLON5, CKMT1B, CKM, CTLA4, IFNAR1, TNFSF13B, IL2, TMPRSS2, CXCL13, PRTN3, CXCL8, CCL2,
F2, RCVRN, MUSK, IL1A, PF4, MAG, TLR3, GPT, F3, CD27, CSF3, NFASC, DNER, SLC1A2, S100B, KLHL11, TPO, C3, IL4, PDCD1, ERVW-1, CSF2, IFNA2, HLA-DPB1, CCL5,
SSB, IFIH1, CD274, CCL3, PIK3C2A, AIF1, NEFH, TLR7, CCNDBP1, CD68, DES, CXCL9, IFNA17, C5, IL7, FURIN, PF4V1, HLA-DQB1, IRF3, MST1R, CD52, IFNA4, IFNA6, IFNA5, IFNA14,
IFNA13, ADA, IFNA16, IFNA7, IFNA10, IFNA8, IFNA21, CD209, FCGR3A, RANBP2, IL5, FCGRT, IRF7, IL13, TG, IL18, STAT2, CD80, FCGR3B, RANGRF, FOXP3, TGFB1, PTPRC, ERV3-1, ERVFRD-1,
SENP8, MAVS, GRM1, PXDNL, PXDN, CCR5, MPO, C4A, CNP, CXCR3, SH2D3A, RIN1, CNTNAP1, REN, ERCC6, CCL4, IL15, AGFG1, TLR9, SDC1, VCAM1, GLRA1, POMC, BDNF, KCNJ10,
AXL, GPT2, NRP1, TLR2, TLR4, CXCL1, CD59, GRM5, CD55, CXCL11, GRIN1, PVR, TTN, MAPT, APP, PLP1, ICAM1, GZMB, CCL11, STAT1, CD38, OCA2, PRF1, IFIT3, HLA-A,
TNFRSF13B, AVP, NGF, ENO2, AQP5, AQP1, MX1, CD40, AGT, NFKB1, IL22, CD28, NES, CNTN1, SNRNP70, MB, CNTN2, LUZP4, ITGAM, SNCA, IL9, VPS37A, CD86, BSG, TPMT,
INS, OSCAR, HLA-DQA1, NLRP3, B2M, HLA-B, CDR2L, ADAM22, RBFOX3, CLDN5, MYD88, MYOM2, CASP1, CD40LG, TYRO3, DHODH, CTSL, NCAM1, RO60, MMP9, CCR7, BTK, IFIT1, ASZ1, ICAM3,
ISG15, KCNA3, CASP3, SERPINC1, IL2RA, TLR8, OCLN, CLEC4M, ARHGAP26, ICOS, HCRT, CR2, GRIN2A, CHI3L1, SERPING1, CCR2, IFNL2, VWF, JAK1, TNFRSF1A, CP, CXCR5, GALC, ACTB, IFNL1,
CD46, IFNAR2, PLAT, GDNF, GAPDH, NCDN, TNFRSF13C, RNF141, UCHL1, GRID2, CXADR, HAVCR2, CD79A, OLIG2, ANXA2, C4B, MAP2, HP, TRAF3, IL7R, ATP12A, MTOR, FCGR2B, CX3CL1, EXOSC10,
ATP4A, ELANE, IRF5, CDR2, CD74, ITIH4, FGF2, IL1R1, IRF9, CXCL12, TNFRSF25, SNAP29, PI4KB, CD58, RAG1, CCL22, AKT1, TNFRSF10A, CTSS, MAP1B, SELPLG, IL21R, HLA-DRB5, HSPA5, MIP,
IL17F, CD5, TJP1, APOE, FCGR2A, KLHL25, CXCL2, CD34, CCR6, CCRL2, IL21, GRIN2B, C1QA, TBX21, LINGO1, CCL19, ATM, TBK1, GABBR1, APOLTP, HMGB1, C1S, IFIT2, C9, CYREN,
PIK3CD, ITGAX, CCL7, DPP4, TYK2, ACBD3, SOD1, CXCR4, BCL2, SH2D3C, PDCD1LG2, TREM2, EOMES
